Relations of Homo sapiens AP2A2 in curated interaction databases, through Pathway Commons

AP2A2 interacts with AAGAB (IntAct/BioGRID) [PMID 26186194, 28514442, 32296183, 33961781]; AAK1 (BioGRID) [PMID 36736316]; ACE2 (BioGRID) [PMID 34709727]; ACTB (IntAct/BioGRID) [PMID 26496610]; AGR2 (BioGRID) [PMID 30575818]; AGRN (BioGRID) [PMID 29872149]; AHCY (IntAct) [PMID 28877994]; AMPH (IntAct/BioGRID/HPRD) [PMID 8552632, 9280305, 28514442, 33961781]; ANKRD28 (BioGRID) [PMID 35271311]; ANLN (BioGRID) [PMID 31586073]; AP1B1 (BioGRID) [PMID 26344197, 33961781]; AP1S1 (HPRD) [PMID 11707398]; AP2A1 (BioGRID) [PMID 22939629]; AP2B1 (BIND/BioGRID/HPRD) [PMID 12086608, 26344197, 33961781, 34079125, 35271311]; AP2M1 (IntAct/BioGRID) [PMID 19380743, 24189400, 26186194, 26344197, 28514442, 33961781]; AP2S1 (IntAct/BioGRID) [PMID 26344197, 28514442, 33961781, 35271311]; APEX1 (BioGRID) [PMID 28986522]; APP (BioGRID) [PMID 21832049]; ARFGAP1 (IntAct/BioGRID) [PMID 28514442, 33961781]; ARHGAP18 (BioGRID) [PMID 35271311]; ARRB2 (IntAct/BioGRID) [PMID 17620599]; ATP1A1 (BioGRID) [PMID 20435073]; BAP1 (BioGRID) [PMID 35446349]; BCAR1 (BioGRID) [PMID 33001583]; BIN1 (BioGRID/HPRD) [PMID 9195986, 10430869].
AP2A2 interacts with BMI1 (IntAct) [PMID 34316702]; BMP2K (BioGRID) [PMID 36736316]; BRD7 (BioGRID) [PMID 30940648]; BSG (BioGRID) [PMID 34709727]; C10orf88 (BioGRID) [PMID 33961781]; C9orf78 (BioGRID) [PMID 35241646]; CALD1 (BioGRID) [PMID 35271311]; CAMK2D (IntAct) [PMID 29426014]; CAPZB (BioGRID) [PMID 35271311]; CCDC32 (BioGRID) [PMID 33961781]; CCNF (BioGRID) [PMID 36114006]; CDC42 (BioGRID) [PMID 31871319]; CFTR (IntAct) [PMID 36012204]; CIT (BioGRID) [PMID 31586073]; CLINT1 (IntAct/BioGRID) [PMID 28514442, 33961781]; CLTA (BioGRID) [PMID 34079125, 35271311]; CLTB (IntAct/BioGRID) [PMID 26496610, 34079125, 35271311]; CLTC (IntAct/BioGRID) [PMID 9280305, 17052248, 26496610]; COMT (BioGRID) [PMID 33961781]; CPSF4L (IntAct/BioGRID) [PMID 28514442]; CTTN (IntAct) [PMID 28877994]; DAB2 (IntAct/BioGRID) [PMID 11247302, 22323290]; DBN1 (IntAct/BioGRID) [PMID 26496610]; DDRGK1 (BioGRID) [PMID 32807901]; DNAJC6 (HPRD) [PMID 11470803].
AP2A2 interacts with DNM1 (HPRD) [PMID 10430869]; DPP9 (BioGRID) [PMID 35831314]; DVL2 (BioGRID) [PMID 31340145, 36398662]; EBAG9 (BioGRID) [PMID 34079125]; EFTUD2 (BioGRID) [PMID 28515276]; EGFR (IntAct/BioGRID) [PMID 8548289, 23956138, 24189400, 24797263, 31959764, 35384245]; EIF2B1 (BioGRID) [PMID 26344197]; EP300 (BioGRID) [PMID 33742100]; EPN1 (BioGRID/HPRD) [PMID 9723620, 12057195]; EPS15 (IntAct/BioGRID/HPRD) [PMID 8662627, 10809762, 18362181, 19380743, 26822536, 35271311]; EPS15L1 (BioGRID) [PMID 33961781]; ESR1 (BioGRID) [PMID 26487511]; ESR2 (BioGRID) [PMID 29509190]; FAM131B (BioGRID) [PMID 28514442, 33961781]; FAN1 (IntAct/BioGRID) [PMID 26496610]; FBXW8 (BioGRID) [PMID 31343991]; FCHO1 (IntAct/BioGRID) [PMID 28514442]; FCHO2 (IntAct) [PMID 22323290]; FN1 (IntAct/BioGRID) [PMID 19738201]; FURIN (BioGRID) [PMID 34709727]; FXR1 (BioGRID) [PMID 29395067]; GAK (IntAct/BioGRID) [PMID 26496610]; GPBP1L1 (IntAct/BioGRID) [PMID 28514442, 33961781]; GPR156 (IntAct/BioGRID) [PMID 28514442, 33961781]; GRB2 (BioGRID) [PMID 8552632].
AP2A2 interacts with GRK5 (BioGRID) [PMID 22952844]; GTSE1 (IntAct/BioGRID) [PMID 26496610]; HDAC6 (BioGRID) [PMID 35676659]; HEXIM1 (BioGRID) [PMID 29845934]; HNRNPA2B1 (BioGRID) [PMID 35271311]; HTT (IntAct/BioGRID/HPRD) [PMID 9700202, 17500595]; IFI16 (BioGRID) [PMID 31665637]; IFITM1 (BioGRID) [PMID 34709727]; IFITM3 (BioGRID) [PMID 34709727]; INSYN1 (BioGRID) [PMID 33961781]; INTS4 (IntAct/BioGRID) [PMID 28514442]; IQGAP1 (IntAct/BioGRID) [PMID 26496610]; ISG15 (BioGRID) [PMID 33024031]; ITSN1 (IntAct/BioGRID) [PMID 32203420]; KCTD15 (BioGRID) [PMID 29665387]; KIF11 (IntAct/BioGRID) [PMID 26496610]; KIF14 (BioGRID) [PMID 31586073]; KIF20A (BioGRID) [PMID 31586073]; L1TD1 (IntAct) [PMID 25702638]; LAMP1 (BioGRID) [PMID 34079125]; LAMTOR1 (BioGRID) [PMID 34079125]; LIMA1 (IntAct/BioGRID) [PMID 26496610]; LRFN4 (BioGRID) [PMID 26186194]; LRRK2 (IntAct) [PMID 31046837]; LSR (IntAct/BioGRID) [PMID 28514442, 33961781].
AP2A2 interacts with MAB21L2 (IntAct/BioGRID) [PMID 30833792]; MAP1LC3A (BioGRID) [PMID 24067654]; MAP3K9 (IntAct/BioGRID) [PMID 32707033]; MAPT (IntAct/BioGRID) [PMID 26402096, 35063084, 36634849]; MCM2 (BioGRID) [PMID 25963833]; METTL14 (BioGRID) [PMID 36597993]; MEX3C (BioGRID) [PMID 26471122]; MIB1 (BioGRID) [PMID 31462741]; MOV10 (BioGRID) [PMID 22658674]; MTDH (IntAct/BioGRID) [PMID 34591612]; MTMR4 (BioGRID) [PMID 27432908]; MYC (BioGRID) [PMID 29467282]; MYO6 (IntAct/BioGRID) [PMID 26950368, 29467281]; NAPA (IntAct/BioGRID) [PMID 26344197, 28877994]; NAPG (IntAct) [PMID 28877994]; NECAP1 (BioGRID) [PMID 35271311]; NECAP2 (IntAct/BioGRID) [PMID 26186194, 28514442, 33961781, 35271311]; NLGN3 (IntAct/BioGRID) [PMID 25464930]; NPC1 (BioGRID) [PMID 33144569]; NR2C2 (BioGRID) [PMID 30463901]; NTRK1 (BioGRID) [PMID 25921289]; NUMB (IntAct/HPRD) [PMID 17203073, 23211419]; NUPR1 (BioGRID) [PMID 32780723]; NUTF2 (BioGRID) [PMID 26344197]; NXF1 (BioGRID) [PMID 22658674].
AP2A2 interacts with OCRL (IntAct/BioGRID) [PMID 25107275, 27173435]; PAN2 (BioGRID) [PMID 23398456]; PARP1 (BioGRID) [PMID 35013556]; PHB1 (BioGRID) [PMID 27025967]; PHGDH (IntAct) [PMID 28877994]; PIP5K1C (BioGRID) [PMID 20435073]; PLEKHA4 (BioGRID) [PMID 31091453]; PLEKHA7 (IntAct) [PMID 28877994]; PPIE (BioGRID) [PMID 27684187]; PPP6R3 (BioGRID) [PMID 24255178]; PRC1 (BioGRID) [PMID 31586073]; PRKCZ (IntAct/BioGRID) [PMID 31980649]; PXN (IntAct/BioGRID) [PMID 31980649]; RAC1 (BioGRID) [PMID 31871319]; RAF1 (BioGRID) [PMID 36244648]; RALBP1 (BIND/BioGRID) [PMID 10910768, 35271311]; RBCK1 (IntAct/BioGRID) [PMID 30561431]; RC3H1 (BioGRID) [PMID 30209976]; RC3H2 (BioGRID) [PMID 30209976]; RECQL4 (BioGRID) [PMID 29229926]; REPS1 (IntAct/BioGRID) [PMID 28514442]; RHOA (BioGRID) [PMID 31871319]; RHOG (IntAct) [PMID 33513601]; RHOQ (BioGRID) [PMID 31871319]; RICTOR (BioGRID) [PMID 35973513].
AP2A2 interacts with RNF126 (BioGRID) [PMID 26508657]; RNF4 (BioGRID) [PMID 29180619]; RNF6 (BioGRID) [PMID 27684187]; RNPS1 (BioGRID) [PMID 33961781]; RPA1 (BioGRID) [PMID 24332808]; RPA2 (BioGRID) [PMID 24332808]; RPA3 (BioGRID) [PMID 24332808]; RPN1 (IntAct) [PMID 28877994]; RPRD1B (IntAct) [PMID 28877994]; RPS6KA1 (BioGRID) [PMID 31678930]; RPS6KA3 (BioGRID) [PMID 31678930]; RPSA (IntAct) [PMID 28877994]; RRBP1 (IntAct) [PMID 28877994]; RSPRY1 (IntAct) [PMID 28877994]; RUNDC3A (IntAct/BioGRID) [PMID 28514442, 33961781]; SAFB (IntAct) [PMID 28877994]; SDC4 (IntAct) [PMID 28877994]; SEC13 (IntAct) [PMID 28877994]; SEC23A (IntAct) [PMID 28877994]; SEC23B (IntAct) [PMID 28877994]; SEC24C (IntAct) [PMID 28877994]; SEH1L (IntAct) [PMID 28877994]; SEMA7A (IntAct) [PMID 28877994]; SEPHS1 (IntAct) [PMID 28877994]; SEPTIN2 (IntAct) [PMID 28877994].
AP2A2 interacts with SEPTIN7 (IntAct) [PMID 28877994]; SERPINH1 (IntAct) [PMID 28877994]; SET (IntAct) [PMID 28877994]; SETD1A (IntAct) [PMID 28877994]; SF1 (IntAct) [PMID 28877994]; SFPQ (IntAct) [PMID 28877994]; SGF29 (IntAct) [PMID 28877994]; SGIP1 (BioGRID) [PMID 33961781]; SGTA (IntAct) [PMID 28877994]; SH3GL1 (IntAct) [PMID 28877994]; SH3KBP1 (IntAct) [PMID 28877994]; SHC1 (IntAct/BioGRID/HPRD) [PMID 8617812, 19380743, 24189400, 31980649]; SHKBP1 (IntAct) [PMID 28877994]; SIPA1L3 (IntAct) [PMID 28877994]; SLBP (IntAct) [PMID 28877994]; SLC2A8 (BioGRID) [PMID 16723738]; SLX4 (BioGRID) [PMID 37071664]; SMAD1 (IntAct/BioGRID/HPRD) [PMID 15231748]; SMN1 (IntAct) [PMID 28877994]; SMN2 (IntAct) [PMID 28877994]; SMTN (IntAct) [PMID 28877994]; SNAP91 (HPRD) [PMID 10430869]; SNRNP70 (IntAct) [PMID 28877994]; SNW1 (IntAct) [PMID 28877994]; SNX9 (IntAct/BioGRID) [PMID 28514442, 28877994, 33961781].
AP2A2 interacts with SORBS1 (IntAct) [PMID 28877994]; SORBS2 (IntAct) [PMID 28877994]; SPINT1 (IntAct) [PMID 28877994]; SPTAN1 (IntAct) [PMID 28877994]; SPTBN1 (IntAct) [PMID 28877994]; SQSTM1 (IntAct/BioGRID) [PMID 28877994, 30581152]; SRC (IntAct) [PMID 28877994]; SRRM2 (IntAct) [PMID 28877994]; SRRT (IntAct) [PMID 28877994]; SSR1 (IntAct) [PMID 28877994]; STAU1 (BioGRID) [PMID 30948266]; STOML2 (IntAct) [PMID 28877994]; STON2 (IntAct) [PMID 28877994]; STX6 (BioGRID) [PMID 34079125]; TERF2 (BioGRID) [PMID 20811636]; TFRC (BioGRID) [PMID 34709727]; TGOLN2 (IntAct/BioGRID) [PMID 29568061]; TIPARP (BioGRID) [PMID 35439318]; TMPO (BioGRID) [PMID 28902428]; TNRC6A (BioGRID) [PMID 29395067]; TRIM67 (BioGRID) [PMID 36215168]; TULP3 (BioGRID) [PMID 33187986]; UBC (BioGRID) [PMID 28190767]; USP11 (BioGRID) [PMID 36490346]; UTP25 (BioGRID) [PMID 26472760].
AP2A2 interacts with VCP (BioGRID) [PMID 23383273]; WNK3 (IntAct/BioGRID) [PMID 32707033]; YBX1 (BioGRID) [PMID 26343856]; ZBTB18 (IntAct) [PMID 35800763]; ZBTB46 (IntAct/BioGRID) [PMID 26186194, 28514442, 33961781]; ZCCHC10 (BioGRID) [PMID 33961781]; ZDHHC5 (IntAct) [PMID 31402609].
AP2A2 is in a complex with AP2B1 (IntAct) [PMID 10611976, 14681455, 29184887, 31671891]; AP2M1 (IntAct) [PMID 10611976, 14681455, 29184887, 31671891]; AP2S1 (IntAct) [PMID 10611976, 14681455, 29184887, 31671891].